Organism: Homo sapiens
Source: miEAA, GO Annotations indirect mature

microRNAs (1):
hsa-miR-26b-5p

microRNA set: polynucleotide 3'-phosphatase activity (GO:0046403)
